Organism: Bos taurus
Source: Gene Ontology annotations
Aspect: biological process
Evidence codes: IEA electronic annotation; ISS sequence or structural similarity

Genes annotated directly (2):
- ERCC2 (ERCC excision repair 2, TFIIH core complex helicase subunit): involved in, ISS
- ERCC3 (ERCC excision repair 3, TFIIH core complex helicase subunit): involved in, ISS; IEA

Genes annotated directly: involved in, IEA (4):
CDKN1B, XPC, NEK11, MAD1L1

Further genes annotated to more specific terms (150):
FBXO5, STOX1, APPL2, KLHL18, GEN1, INTS3, DCUN1D3, EIF4G1, FOXN3, CENPE, ETAA1, LOC101904477, CDK4, MTBP, CCND1, NBN, KLF4, BUB1B, PLK1, ZFP36L2, FHL1, RINT1, HASPIN, WAC, ABRAXAS1,
NPM2, LSM10, NSMCE2, CDC73, CDKN2B, PKMYT1, RBL1, PSME2, NAE1, ZWINT, RRM1, FZR1, VPS4B, LOC780876, SKA1, CHEK1, CCND3, KIF14, CDKN2A, SASS6, CDK2AP2, ANAPC15, CDC23, BABAM2, KANK2,
NEK6, BUB1, TICRR, MNAT1, TRIM39, ANAPC5, TAOK1, RAD21, HEXIM2, SPDL1, TOPBP1, PRP4K, ANAPC7, NABP1, CHMP4C, E2F7, TTK, BRD7, HECW2, PPP2CA, SKA3, CCND2, BRCC3, BABAM1, RFWD3,
BRCA1, RRM2, NABP2, TRIP13, CUL3, AIF1, RGCC, RAD51B, CDKN2D, XRCC3, DACT1, PSME1, MBLAC1, CDC25A, CCL2, UBE2C, CNPY4, GPNMB, ANAPC4, ZW10, CENPF, ZWILCH, PDIK1L, BUB3, NOP53,
TPR, VPS4A, FGF10, ANAPC11, CPSF3, A0ACM8Q8X2, CLSPN, MRNIP, ADAM17, LCMT1, MIIP, TAOK3, ATR, DTL, INHBA, CDC14B, UIMC1, KNTC1, TEX14, CDK5RAP3, RIOK2, BLM, CDC25C, RB1, NDC80,
AURKB, MARK3, STIL, CDKN1A, TAOK2, PLK5, TM4SF5, ZFYVE19, DYNC1LI1, CDC20, RAD51C, ANKRD17, CCNE2, BIRC5, SDE2, KMT2E, CDK1, AMBRA1, A0A3Q1M862, INIP, STK35, GTPBP4, RPTOR, DONSON, LSM11

GO term: regulation of mitotic cell cycle phase transition
Any process that modulates the frequency, rate or extent of mitotic cell cycle phase transition.
Identifier: GO:1901990
Synonyms: mitotic cell cycle control
Parent terms: is a regulation of mitotic cell cycle; is a regulation of cell cycle phase transition
Regulates: regulates mitotic cell cycle phase transition
Child terms with annotated genes: regulation of exit from mitosis (4); regulation of G2/M transition of mitotic cell cycle (59); regulation of mitotic metaphase/anaphase transition (45); negative regulation of mitotic cell cycle phase transition (85); positive regulation of mitotic cell cycle phase transition (45); regulation of G1/S transition of mitotic cell cycle (53)
